HNRNPH2 (Homo sapiens): relations recorded in curated interaction databases

HNRNPH2 interacts with AAR2 (BioGRID) [PMID 28515276]; ADARB1 (BioGRID) [PMID 32433965]; AGO1 (IntAct/BioGRID) [PMID 17932509]; AIMP2 (BioGRID) [PMID 35546148]; APOBEC3B (IntAct/BioGRID) [PMID 26496610]; AR (BioGRID) [PMID 35785414]; ARHGEF39 (BioGRID) [PMID 33961781]; ARRB2 (IntAct/BioGRID) [PMID 17620599]; ATXN2 (IntAct) [PMID 26184334]; AURKA (BioGRID) [PMID 32989298]; AURKB (BioGRID) [PMID 31586073]; BRCA1 (BioGRID) [PMID 26831064]; BRD4 (BioGRID) [PMID 30554943, 35987950]; C19orf25 (BioGRID) [PMID 22939629]; CAND1 (BioGRID) [PMID 21145461]; CAPZB (BioGRID) [PMID 35271311]; CCNF (BioGRID) [PMID 33729478, 36114006]; CCNK (IntAct/BioGRID) [PMID 32296183]; CEP135 (IntAct) [PMID 35709258]; CFTR (IntAct) [PMID 31324722, 36012204]; CHMP4B (BioGRID) [PMID 31586073]; CHMP4C (BioGRID) [PMID 31586073]; CIC (BioGRID) [PMID 29844126]; CIRBP (BioGRID) [PMID 22939629]; CIT (BioGRID) [PMID 31586073].
HNRNPH2 interacts with CLIC4 (BioGRID) [PMID 26344197]; CLNS1A (BioGRID) [PMID 35271311]; CNN2 (BioGRID) [PMID 22939629]; COPRS (BioGRID) [PMID 33961781]; COPS5 (BioGRID) [PMID 21145461]; COPS6 (BioGRID) [PMID 21145461]; CRKL (BioGRID) [PMID 26344197]; CRY1 (BioGRID) [PMID 25756610]; CTBP1 (IntAct) [PMID 31041561]; CUL1 (BioGRID) [PMID 21145461]; CUL2 (BioGRID) [PMID 21145461]; CUL3 (BioGRID) [PMID 21145461, 35563538]; CUL4B (BioGRID) [PMID 21145461]; CUL5 (BioGRID) [PMID 21145461]; CUL7 (BioGRID) [PMID 24711643]; CYLD (BioGRID) [PMID 27591049]; DCPS (BioGRID) [PMID 29478914]; DCUN1D1 (BioGRID) [PMID 21145461]; DDA1 (BioGRID) [PMID 37689310]; DDRGK1 (BioGRID) [PMID 32807901]; DDX1 (IntAct/BioGRID) [PMID 26496610]; DDX41 (IntAct) [PMID 25920683]; DDX5 (IntAct/BioGRID) [PMID 22365833, 26184334]; DDX6 (IntAct) [PMID 26184334]; DIABLO (BioGRID) [PMID 35941108].
HNRNPH2 interacts with DISC1 (IntAct) [PMID 31413325]; DLD (BioGRID) [PMID 26344197]; ECT2 (BioGRID) [PMID 31586073]; EDC3 (IntAct) [PMID 26184334]; EDC4 (IntAct) [PMID 26184334]; EED (BioGRID) [PMID 24457600]; EFTUD2 (BioGRID) [PMID 28515276]; EIF4A3 (IntAct/BioGRID) [PMID 23084401]; EIF4ENIF1 (IntAct) [PMID 26184334]; EPC2 (IntAct/BioGRID) [PMID 26496610]; ERBB2 (IntAct) [PMID 24189400]; ERBB3 (IntAct/BioGRID) [PMID 24189400]; ERO1A (BioGRID) [PMID 35831314]; ESR1 (BioGRID) [PMID 23403292, 26487511]; ESR2 (IntAct) [PMID 21182203]; ESRRB (BioGRID) [PMID 24189400]; FAM120A (IntAct/BioGRID) [PMID 26496610]; FASTK (IntAct/BioGRID) [PMID 26496610, 32707033]; FBXO6 (BioGRID) [PMID 22268729]; FBXO7 (BioGRID) [PMID 27503909]; FBXW11 (BioGRID) [PMID 25900982]; FBXW7 (BioGRID) [PMID 33658012]; FN1 (IntAct/BioGRID) [PMID 19738201]; FOXA1 (BioGRID) [PMID 27926873]; FXR1 (IntAct/BioGRID) [PMID 21653829].
HNRNPH2 interacts with FZR1 (BioGRID) [PMID 33306668]; G3BP1 (BioGRID) [PMID 26777405]; GABARAP (IntAct) [PMID 20562859]; GABARAPL1 (IntAct) [PMID 20562859]; GABARAPL2 (IntAct) [PMID 20562859]; GATA4 (BioGRID) [PMID 35182466]; GMFB (BioGRID) [PMID 26344197]; GPN1 (BioGRID) [PMID 17643375]; GRB2 (IntAct) [PMID 12577067]; H4C1 (BioGRID) [PMID 30804502]; H4C11 (BioGRID) [PMID 30804502]; H4C12 (BioGRID) [PMID 30804502]; H4C13 (BioGRID) [PMID 30804502]; H4C14 (BioGRID) [PMID 30804502]; H4C15 (BioGRID) [PMID 30804502]; H4C16 (BioGRID) [PMID 30804502]; H4C2 (BioGRID) [PMID 30804502]; H4C3 (BioGRID) [PMID 30804502]; H4C4 (BioGRID) [PMID 30804502]; H4C5 (BioGRID) [PMID 30804502]; H4C6 (BioGRID) [PMID 30804502]; H4C8 (BioGRID) [PMID 30804502]; H4C9 (BioGRID) [PMID 30804502]; HDAC5 (BioGRID) [PMID 21081666]; HEXIM1 (BioGRID) [PMID 29845934].
HNRNPH2 interacts with HIBCH (BioGRID) [PMID 26344197]; HNRNPA0 (IntAct/BioGRID) [PMID 22365833, 26496610]; HNRNPA1 (IntAct/BioGRID) [PMID 22446626, 25324306, 26344197, 34079125]; HNRNPA1L2 (BioGRID) [PMID 26344197]; HNRNPA2B1 (IntAct/BioGRID) [PMID 26344197, 26496610]; HNRNPA3 (IntAct/BioGRID) [PMID 26344197, 26496610]; HNRNPD (IntAct/BioGRID) [PMID 26496610]; HNRNPDL (BioGRID) [PMID 22939629]; HNRNPF (IntAct/BioGRID) [PMID 26496610, 32938453]; HNRNPH1 (BioGRID) [PMID 17643375, 22939629, 26344197, 35271311]; HNRNPH3 (IntAct/BioGRID) [PMID 26496610]; HNRNPK (IntAct/BioGRID) [PMID 26496610]; HNRNPM (IntAct/BioGRID) [PMID 26496610]; HNRNPUL1 (IntAct/BioGRID) [PMID 22365833]; HNRNPUL2 (IntAct/BioGRID) [PMID 26496610]; HSF2BP (IntAct/BioGRID) [PMID 32296183]; HSPA5 (IntAct/BioGRID) [PMID 24189400]; HSPA8 (BioGRID) [PMID 32687490]; HSPB1 (IntAct/BioGRID) [PMID 25277244, 26344197]; HTRA4 (IntAct/BioGRID) [PMID 31470122]; IARS2 (BioGRID) [PMID 26344197]; ILF3 (IntAct/BioGRID) [PMID 22365833]; INPP5E (BioGRID) [PMID 35271311]; ISYNA1 (BioGRID) [PMID 26344197]; ITFG1 (BioGRID) [PMID 25437307].
HNRNPH2 interacts with JUN (IntAct) [PMID 25609649]; KCTD10 (BioGRID) [PMID 33961781]; KIF14 (BioGRID) [PMID 31586073]; KIF20A (BioGRID) [PMID 31586073]; KIF23 (BioGRID) [PMID 31586073]; LARP7 (BioGRID) [PMID 29845934]; LATS1 (BioGRID) [PMID 35941108]; LGMN (BioGRID) [PMID 26344197]; LIN28A (IntAct) [PMID 34816099]; LRRK2 (IntAct) [PMID 31046837]; LSM12 (IntAct) [PMID 26184334]; LSM14A (IntAct) [PMID 26184334]; LSM2 (IntAct) [PMID 26184334]; LYST (IntAct/BioGRID) [PMID 26496610]; MAGEA3 (BioGRID) [PMID 31267705]; MAGOH (IntAct/BioGRID) [PMID 23084401]; MAK16 (IntAct/BioGRID) [PMID 26496610]; MAP1B (IntAct) [PMID 26184334]; MAP1LC3A (IntAct) [PMID 20562859]; MAP1LC3B (IntAct) [PMID 20562859]; MAPT (IntAct) [PMID 26269332, 35063084]; MATR3 (IntAct/BioGRID) [PMID 26496610, 29511296]; MAU2 (BioGRID) [PMID 31010829]; MAX (BioGRID) [PMID 22939629]; MBNL1 (BioGRID) [PMID 21900255].
HNRNPH2 interacts with MCM2 (BioGRID) [PMID 25963833]; MCM3 (BioGRID) [PMID 26344197]; MCRIP1 (IntAct) [PMID 26184334]; MCRIP2 (IntAct) [PMID 26184334]; MEPCE (BioGRID) [PMID 17643375, 29845934]; MGME1 (BioGRID) [PMID 33961781]; MIR1-1 (BioGRID) [PMID 28431233]; MIR1-2 (BioGRID) [PMID 28431233]; MIR106A (BioGRID) [PMID 28431233]; MIR106B (BioGRID) [PMID 28431233]; MIR107 (BioGRID) [PMID 28431233]; MIR122 (BioGRID) [PMID 28431233]; MIR128-1 (BioGRID) [PMID 28431233]; MIR128-2 (BioGRID) [PMID 28431233]; MIR138-1 (BioGRID) [PMID 28431233]; MIR138-2 (BioGRID) [PMID 28431233]; MIR140 (BioGRID) [PMID 28431233]; MIR141 (BioGRID) [PMID 28431233]; MIR143 (BioGRID) [PMID 28431233]; MIR145 (BioGRID) [PMID 28431233]; MIR155 (BioGRID) [PMID 28431233]; MIR15A (BioGRID) [PMID 28431233]; MIR15B (BioGRID) [PMID 28431233]; MIR16-1 (BioGRID) [PMID 28431233]; MIR16-2 (BioGRID) [PMID 28431233].
HNRNPH2 interacts with MIR17 (BioGRID) [PMID 28431233]; MIR18B (BioGRID) [PMID 28431233]; MIR199A1 (BioGRID) [PMID 28431233]; MIR199A2 (BioGRID) [PMID 28431233]; MIR19A (BioGRID) [PMID 28431233]; MIR19B1 (BioGRID) [PMID 28431233]; MIR19B2 (BioGRID) [PMID 28431233]; MIR200A (BioGRID) [PMID 28431233]; MIR200B (BioGRID) [PMID 28431233]; MIR200C (BioGRID) [PMID 28431233]; MIR205 (BioGRID) [PMID 28431233]; MIR206 (BioGRID) [PMID 28431233]; MIR20A (BioGRID) [PMID 28431233]; MIR20B (BioGRID) [PMID 28431233]; MIR21 (BioGRID) [PMID 28431233]; MIR214 (BioGRID) [PMID 28431233]; MIR221 (BioGRID) [PMID 28431233]; MIR222 (BioGRID) [PMID 28431233]; MIR25 (BioGRID) [PMID 28431233]; MIR29A (BioGRID) [PMID 28431233]; MIR29B1 (BioGRID) [PMID 28431233]; MIR29B2 (BioGRID) [PMID 28431233]; MIR29C (BioGRID) [PMID 28431233]; MIR31 (BioGRID) [PMID 28431233]; MIR34A (BioGRID) [PMID 28431233].
HNRNPH2 interacts with MIR34B (BioGRID) [PMID 28431233]; MIR34C (BioGRID) [PMID 28431233]; MIR363 (BioGRID) [PMID 28431233]; MIR429 (BioGRID) [PMID 28431233]; MIR451A (BioGRID) [PMID 28431233]; MIR7-2 (BioGRID) [PMID 28431233]; MIR7-3 (BioGRID) [PMID 28431233]; MIR9-1 (BioGRID) [PMID 28431233]; MIR9-2 (BioGRID) [PMID 28431233]; MIR9-3 (BioGRID) [PMID 28431233]; MIR92A1 (BioGRID) [PMID 28431233]; MIR92A2 (BioGRID) [PMID 28431233]; MIR93 (BioGRID) [PMID 28431233]; MIR98 (BioGRID) [PMID 28431233]; MIRLET7A1 (BioGRID) [PMID 28431233]; MIRLET7A2 (BioGRID) [PMID 28431233]; MIRLET7A3 (BioGRID) [PMID 28431233]; MIRLET7B (BioGRID) [PMID 28431233]; MIRLET7C (BioGRID) [PMID 28431233]; MIRLET7D (BioGRID) [PMID 28431233]; MIRLET7E (BioGRID) [PMID 28431233]; MIRLET7F1 (BioGRID) [PMID 28431233]; MIRLET7F2 (BioGRID) [PMID 28431233]; MIRLET7G (BioGRID) [PMID 28431233]; MIRLET7I (BioGRID) [PMID 28431233].
HNRNPH2 interacts with MOV10 (IntAct/BioGRID) [PMID 26496610]; MSI1 (IntAct/BioGRID) [PMID 32296183]; MSI2 (IntAct/BioGRID) [PMID 25416956, 32296183]; MYC (BioGRID) [PMID 29467282, 35013218, 36424410]; MYCN (BioGRID) [PMID 35013218]; NAGK (BioGRID) [PMID 33961781]; NANOG (BioGRID) [PMID 26687479]; NEDD8 (BioGRID) [PMID 21145461]; NINL (BioGRID) [PMID 28718761]; NR2C2 (BioGRID) [PMID 30463901]; NR4A1 (BioGRID) [PMID 33087562]; NUDT16L1 (IntAct/BioGRID) [PMID 26496610]; NUFIP2 (IntAct) [PMID 26184334]; NUPR1 (BioGRID) [PMID 32780723]; OBSL1 (BioGRID) [PMID 24711643]; ODF2 (IntAct) [PMID 35709258]; OGT (BioGRID) [PMID 32994395]; OPTN (BioGRID) [PMID 33545068]; PABPC1 (IntAct) [PMID 26184334]; PABPC3 (IntAct) [PMID 26184334]; PARVA (BioGRID) [PMID 35831314]; PDCD6 (BioGRID) [PMID 26344197]; PER2 (BioGRID) [PMID 35122331]; PHB1 (BioGRID) [PMID 27025967]; PINK1 (BioGRID) [PMID 31300519].
HNRNPH2 interacts with PKN3 (IntAct/BioGRID) [PMID 26496610]; PLD2 (BioGRID) [PMID 35007762]; PLD3 (BioGRID) [PMID 35007762]; PLD6 (BioGRID) [PMID 35007762]; PLEKHA4 (BioGRID) [PMID 31091453]; PLOD1 (IntAct/BioGRID) [PMID 26344197, 26496610, 28514442, 33961781]; PLOD2 (IntAct/BioGRID) [PMID 26496610, 33961781]; PLOD3 (IntAct/BioGRID) [PMID 26496610, 33961781]; PLS3 (IntAct) [PMID 32938453]; PPT1 (BioGRID) [PMID 26217791]; PQBP1 (IntAct/BioGRID) [PMID 22365833]; PRC1 (BioGRID) [PMID 31586073]; PRCP (IntAct/BioGRID) [PMID 26496610]; PRKD2 (BioGRID) [PMID 30652415]; PRKN (BioGRID) [PMID 35256949, 35509820]; PRMT1 (BioGRID) [PMID 34728620]; PRMT6 (IntAct/BioGRID) [PMID 23455924]; PRPF31 (IntAct/BioGRID) [PMID 22365833]; PRPF8 (IntAct/BioGRID) [PMID 22365833]; PSMA3 (BioGRID) [PMID 30009671]; PSMD14 (BioGRID) [PMID 30745168]; PYCR1 (IntAct/BioGRID) [PMID 26496610]; QKI (IntAct/BioGRID) [PMID 22365833]; QSER1 (IntAct/BioGRID) [PMID 26496610]; RACK1 (IntAct/BioGRID) [PMID 22365833].
HNRNPH2 interacts with RAD21 (BioGRID) [PMID 22145905]; RBFOX2 (IntAct/BioGRID) [PMID 22365833]; RBM10 (IntAct/BioGRID) [PMID 22365833]; RBM12B (IntAct/BioGRID) [PMID 26496610]; RBM14 (BioGRID) [PMID 35271311]; RBM39 (IntAct/BioGRID) [PMID 22365833, 28302793]; RBM4 (IntAct/BioGRID) [PMID 22365833]; RBMX (IntAct/BioGRID) [PMID 26496610]; RC3H1 (BioGRID) [PMID 30209976]; RC3H2 (BioGRID) [PMID 30209976]; RECQL4 (BioGRID) [PMID 29229926]; RIOK1 (BioGRID) [PMID 21081503]; RNF43 (BioGRID) [PMID 35676246]; RPL13A (IntAct) [PMID 26184334]; RPL14 (IntAct) [PMID 26184334]; RPL24 (IntAct) [PMID 26184334]; RPL7 (IntAct) [PMID 26184334]; RPS13 (IntAct) [PMID 26184334]; RPS3 (IntAct) [PMID 26184334]; RPS4X (IntAct) [PMID 26184334]; RPS8 (IntAct) [PMID 26184334]; RUFY1 (BioGRID) [PMID 36282215]; RUSC1 (IntAct/BioGRID) [PMID 26496610]; SERPINH1 (BioGRID) [PMID 22939629]; SF1 (IntAct/BioGRID) [PMID 22365833, 26344197].
HNRNPH2 interacts with SIRT6 (BioGRID) [PMID 34244565]; SLFN11 (BioGRID) [PMID 33536335]; SMN1 (IntAct) [PMID 32938453]; SMN2 (IntAct) [PMID 32938453]; SMURF1 (BioGRID) [PMID 23184937]; SNCA (BioGRID) [PMID 36634849]; SNRNP70 (BioGRID) [PMID 29802200]; SNRPC (IntAct/BioGRID) [PMID 22365833]; SOX2 (BioGRID) [PMID 34732716]; SPRTN (BioGRID) [PMID 33567341]; SRPK2 (IntAct/BioGRID) [PMID 23602568]; SRRM2 (IntAct) [PMID 26184334]; STAU1 (BioGRID) [PMID 23125841]; SUMO2 (BioGRID) [PMID 32786267]; SUPV3L1 (BioGRID) [PMID 33961781]; SYNCRIP (IntAct/BioGRID) [PMID 26496610]; TARDBP (IntAct/BioGRID) [PMID 26496610]; TEKT1 (IntAct/BioGRID) [PMID 25416956, 32296183]; TENT5C (BioGRID) [PMID 32963011]; THYN1 (BioGRID) [PMID 35831314]; TLE5 (IntAct/BioGRID) [PMID 27107012]; TNIP2 (BioGRID) [PMID 27609421]; TNK1 (IntAct/BioGRID) [PMID 26496610]; TOB1 (IntAct) [PMID 18377426]; TRIM25 (IntAct) [PMID 22810585].
HNRNPH2 interacts with TRIM28 (BioGRID) [PMID 29955894]; TRIM31 (BioGRID) [PMID 34650049]; TRIM50 (BioGRID) [PMID 28431233]; TRIM67 (BioGRID) [PMID 36215168]; UBASH3B (IntAct/BioGRID) [PMID 24189400]; UBL4A (BioGRID) [PMID 23246001]; UBQLN2 (BioGRID) [PMID 33277362]; UCHL3 (BioGRID) [PMID 30559450]; UFL1 (BioGRID) [PMID 32807901]; USP11 (BioGRID) [PMID 33567341]; VCP (BioGRID) [PMID 23383273, 29540532]; VHL (BioGRID) [PMID 21942715]; VIRMA (BioGRID) [PMID 29507755]; WDR5 (BioGRID) [PMID 33022573]; WDR77 (BioGRID) [PMID 28977470]; WDR83 (IntAct/BioGRID) [PMID 22365833]; WEE2-AS1 (BioGRID) [PMID 36168628]; YARS1 (BioGRID) [PMID 26344197]; YWHAZ (IntAct) [PMID 15161933]; ZRANB1 (BioGRID) [PMID 35944360]; ZSWIM5 (BioGRID) [PMID 26496610]; ZSWIM6 (IntAct) [PMID 26496610].